Disease: Absence Epilepsy
Species: Homo sapiens
Database: DisGeNET, all sources
UMLS: C0014553
Class: Disease or Syndrome

Score 0.3 or more (7):
- CACNA1A (calcium voltage-gated channel subunit alpha1 A)
- CACNA2D2 (calcium voltage-gated channel auxiliary subunit alpha2delta 2)
- GABRB3 (gamma-aminobutyric acid type A receptor subunit beta3)
- CACNA1H (calcium voltage-gated channel subunit alpha1 H)
- JRK (Jrk helix-turn-helix protein)
- KCNK9 (potassium two pore domain channel subfamily K member 9)
- EFHC1 (EF-hand domain containing 1)

Score 0.1 to 0.3 (13):
HCN1, NPY, GABRG2, GLUD1, HTR7, MMP9, NPY1R, NPY2R, NPY5R, SLC2A1, YWHAZ, CACNG2, GABRA1

Score below 0.1, mostly text-mined (68):
PVALB CACNA1G ECA1 NIPA2 CAV3 CLCN2 GABBR1 GABRA5 GJA8 SCN8A CACNA1I ALPI ALPP CANX CD47 CHRNA7 DYRK1A EGR1 CLN8 ESR1 GABRA6 GABRD GFAP GRIA2 GRIA4
GRM1 GRM4 PDIA3 HSP90AB1 HTR1A HTR2A IAPP IGHE IL6 INHA KCNJ10 KCNQ3 MECP2 MEF2C NOTCH1 OPRM1 ABCB1 PI3 PLCB4 RCN2 RORB RPS19 SCN1A SCN1B SLC1A2
SLC6A1 SREBF1 TCOF1 THBS1 UBE3A SMC1A CACNG3 KHDRBS3 TRAK1 CNTNAP2 NLE1 PCNX2 MAGT1 PIGO DBA2 LGI4 BRAT1 MIR597
